Organism: Homo sapiens
Source: SMPDB, Enrichment Map gene sets

Genes (24):
- GNMT (glycine N-methyltransferase)
- GLDC (glycine decarboxylase)
- PSPH (phosphoserine phosphatase)
- GLYCTK (glycerate kinase)
- GCAT (glycine C-acetyltransferase)
- SARDH (sarcosine dehydrogenase)
- PHGDH (phosphoglycerate dehydrogenase)
- CTH (cystathionine gamma-lyase)
- DMGDH (dimethylglycine dehydrogenase)
- GAMT (guanidinoacetate N-methyltransferase)
- SARS1 (seryl-tRNA synthetase 1)
- AGXT (alanine--glyoxylate aminotransferase)
- GATM (glycine amidinotransferase)
- PSAT1 (phosphoserine aminotransferase 1)
- ALAS1 (5'-aminolevulinate synthase 1)
- SHMT1 (serine hydroxymethyltransferase 1)
- ALDH2 (aldehyde dehydrogenase 2 family member)
- MAOA (monoamine oxidase A)
- AMT (aminomethyltransferase)
- SRR (serine racemase)
- GARS1 (glycyl-tRNA synthetase 1)
- SDS (serine dehydratase)
- SHMT2 (serine hydroxymethyltransferase 2)
- DLD (dihydrolipoamide dehydrogenase)

Pathway: Dihydropyrimidine Dehydrogenase Deficiency (DHPD)
Identifier: SMP0000179
